Set: 15388584-Table5
Species: Homo sapiens
Database: Harmonizome dataset GeneSigDB Published Gene Signatures
Study: PMID:15388584
Link: http://genesigdb.org/genesigdb/signaturedetail.jsp?signatureId=15388584-Table5
Set type: PubMedID
Association: gene-PubMedID associations by PubMedID of publication reporting gene signature
Measurement: association by data aggregation

Genes (18):
CDK4, CDK9, PSEN1, PSEN2, CDK5, CCNB1, XRCC4, UCHL1, TXN, CDC37, CD47, RELA, CASP3, PTEN, IL6ST, TGFB1, MYC, XRCC5
